Phenotype: abnormal rhombomere 5 morphology
Species: Mus musculus
Database: Mouse Genome Informatics, Mammalian Phenotype annotations of single-gene genotypes
Description: any structural anomaly of the fifth transiently divided segment of the developing rhombencephalon; rhombomeres are lineage restricted, express different genes from one another, and adopt different developmental fates; rhombomeres are numbered in caudal to rostral order
Identifier: MP:0012800
Parent terms: is a abnormal rhombomere morphology
Child terms with annotated genes: decreased rhombomere 5 size (3); absent rhombomere 5 (1)

Genes whose perturbation gives this phenotype (4):
- Ldb1 (LIM domain binding 1): Ldb1<tm1Lmgd>/Ldb1<tm1Lmgd> PMID:12490556
- Gbx2 (gastrulation brain homeobox 2): Gbx2<tm1.1Mrt>/Gbx2<tm1.1Mrt> PMID:15829521
- Lmx1a (LIM homeobox transcription factor 1 alpha): Lmx1a<dr-J>/Lmx1a<dr-J> PMID:10842066
- Mafb (MAF bZIP transcription factor B): Mafb<kr>/Mafb<kr>

Further genes annotated to more specific terms (3):
- Egr2 (early growth response 2)
- Hoxa1 (homeobox A1)
- Zic2 (zinc finger protein of the cerebellum 2)
